# BL4172 (NCRNA00153)

Organism: Homo sapiens
Source: Harmonizome dataset NURSA Protein Complexes
Set type: protein complex
Association: protein-protein complex associations by identification of protein in complex recovered using IP-MS
Measurement: protein complex by immuno-precipitation followed by mass spectrometry

Genes (127):
MTA2, HMBOX1, RPLP1, THSD1, HSPA2, KCTD20, ABL2, UBQLN4, RPL18, RPS15A, INTS6L, HDAC1, NEURL1B, RPL7, H2BC10, HNRNPCL1, S100A9, PYGB, INTS14, DDB1, ZNF804B, XRCC6, KCNRG, STAG2, EXOSC10,
VCP, INTS5, KDM5D, MGA, RPS4Y1, YBX1, TSPYL1, RUVBL2, SP1, INTS12, TUBB7P, CDC73, UGT1A3, CSNK2A1, TCOF1, FLNA, GTF2I, CUL7, DARS1, RIF1, HSPB1, CUL9, HSPA1B, CTR9, RPL10A,
TUBB2A, INTS6, BTBD10, THOC2, KDM1A, RCN1, CTTNBP2NL, NUCLEOLIN, ZNF687, LEO1, INTS11, DSG1, SCLT1, DDX39A, C4B, LMNA, UBA52, HENMT1, TOP2A, ZMYND8, INTS4, PPP2CB, NUMA1, EXOSC4, DNAH5,
INTS7, SEPTIN2, CDC5L, INTS10, SMC3, TUBA3E, RABEP2, DDX17, GZF1, STRN3, CLIP1, FOCAD, ZNF592, ZNF24, TOX4, H2AC7, INTS1, RRBP1, SYNCRIP, ACTG1, GATAD2A, RAD51, RBBP7, PAF1, DDX3Y,
TSPYL2, VIM, TUBB6, RPL8, RBBP4, PBRM1, HNRNPU, RPS8, HSPA5, KDM5C, RPL19, PRPF19, HSPA6, HNRNPR, ZNF532, SMARCC2, HSPA1L, HSPA8, INTS3, TUBB4B, EMSY, RPL13, KIZ, EEF1A1, HNRNPK,
INTS13, TUBB
